GO term: epoxyqueuosine reductase activity
Species: Pseudomonas aeruginosa PAO1
Database: Gene Ontology annotations
Description: Catalysis of the reaction: epoxyqueuosine in tRNA + reductant = queuosine in tRNA + oxidised reductant.
Identifier: GO:0052693
Parent terms: is a oxidoreductase activity, acting on CH or CH2 groups
Aspect: molecular function
Evidence codes: IBA biological aspect of ancestor; IEA electronic annotation

Genes annotated directly (1):
- PA4950 (hypothetical protein): enables, IEA; IBA
